# Long eyelashes

Organism: Homo sapiens
Source: Enrichr library DisGeNET
Set type: genes associated with a disease
Resource: https://www.disgenet.org

Genes (56):
ABCC9, AFF4, ARID1A, ARID1B, ARID2, CAMKMT, CLP1, CREBBP, CTDP1, DVL1, DVL3, EGFR, EP300, FBN1, FGF5, FRMD4A, FZD2, HDAC8, KCNJ8, KDM6A, KMT2A, KMT2D, LTBP3, MAB21L2, MGAT2,
MOGS, NAA10, NIPBL, NOTCH2, NXN, ORC1, OTUD6B, PACS1, PNPLA6, PPM1B, PREPL, RAD21, RAP1A, RAP1B, ROR2, RPS23, SETD5, SHANK3, SLC3A1, SMARCA2, SMARCA4, SMARCB1, SMARCE1, SMC1A, SMC3,
SOX11, SRCAP, TAF6, VPS13B, VPS33A, WNT5A
